Relations of Homo sapiens ZNF501 in curated interaction databases, through Pathway Commons

ZNF501 interacts with ARHGAP24 (BioGRID) [PMID 36168627]; ARIH1 (IntAct/BioGRID) [PMID 26186194, 28514442, 33961781]; MRRF (BioGRID) [PMID 33961781]; PCK1 (BioGRID) [PMID 33961781]; RAD18 (IntAct/BioGRID) [PMID 26186194, 28514442, 33961781]; RPL26L1 (IntAct/BioGRID) [PMID 26186194, 28514442]; THUMPD3 (IntAct/BioGRID) [PMID 26186194, 28514442, 33961781].